Organism: Homo sapiens
Source: DSigDB
Evidence: PubChem bioassay activity

Targets (8):
- AR (androgen receptor): Potency 0.003 uM; Potency 0.0338 uM; Ratio Potency (uM) 0.0351016 uM
- CFTR (CF transmembrane conductance regulator)
- IL1B (interleukin 1 beta)
- NPSR1 (neuropeptide S receptor 1): Potency 2.5119 uM
- NR3C1 (nuclear receptor subfamily 3 group C member 1): Ratio Potency (uM) 0.00262134 uM
- SLC5A7 (solute carrier family 5 member 7)
- SMARCA2 (SWI/SNF related BAF chromatin remodeling complex subunit ATPase 2)
- TDP1 (tyrosyl-DNA phosphodiesterase 1): Potency 23.715 uM

Compound: difluprednate
